Organism: Canis lupus familiaris
Source: Gene Ontology annotations
Aspect: biological process
Evidence codes: IBA biological aspect of ancestor; IEA electronic annotation

Genes annotated directly (3):
- GEN1 (GEN1 Holliday junction 5' flap endonuclease): involved in, IEA
- MUS81 (MUS81 structure-specific endonuclease subunit): involved in, IEA
- XRCC3 (X-ray repair cross complementing 3): involved in, IBA; IEA

GO term: resolution of mitotic recombination intermediates
The cleavage and rejoining of intermediates, mitotic recombination to produce two intact molecules in which genetic material has been exchanged.
Identifier: GO:0071140
Parent terms: is a resolution of DNA recombination intermediates; part of mitotic recombination
